Pathway: ticlopidine pharmacodynamics pathway
Species: Rattus norvegicus
Database: Rat Genome Database Pathway Ontology annotations
Description: The pathway of ticlopidine-interaction and of the biochemical or physiological responses to drug. The drug can irreversibly block the adenosine diphosphate (ADP) receptor. Genetic variations can cause differences in the response of the organism to the drug.
Identifier: PW:0001733
Parent terms: is a ticlopidine drug pathway
Evidence codes: ISO sequence orthology

Genes annotated directly (1):
- P2ry12 (purinergic receptor P2Y12): ISO from SMPDB
